# Tox (thymocyte selection-associated high mobility group box)

Organism: Mus musculus
Source: ChIP-Atlas target genes
Method: ChIP-seq peaks within 1 kb of the transcription start site, averaged over public experiments; at most 1,000 genes are listed

Genes ranked by mean peak score (1000):
Kmt5b, Kmt2a, Sspn, Gnb2, Phip, Gabpb1, Hexim2, Frg2f1, Foxj3, Ctnnb1, Pten, Atad2, Zfp518a, Ap1g1, Cltc, Trip12, Fbxo36, Haspin, Pcbp1, Calm3, Notch2, Spred1, Cfap20, Zfat, Ulk2,
Mtf2, Adrm1, Birc5, Ube2b, Ppp1ccb, Ppp1cc, Nfat5, Kansl3, Ubc, Tjp3, Fam76b, Cep57, Coa8, Bag5, Pkm, Rgl2, Snx18, Ube2d3, Ino80d, Hdgf, Wipf2, Ube2d2a, Fam3c, Tram1, Adss,
Dcaf10, Elf2, Ccnl1, Zc3h15, Mtmr2, Dnajc11, Iqch, Gorasp2, Dnaja4, Aagab, Mapkapk5, Xtbd1, Zfp607b, Eps15, Usp12, Tas1r1, Nol9, Kmt2d, Gdpgp1, Cib1, Ndfip2, Zfp335, Mrfap1, Arid1a, Lrp6,
Kdm4c, Ube2z, Mpp7, Slc39a13, Sec31a, Calm1, Pde8a, Nudt9, Dtwd2, Arpc2, Pcbp2, Uso1, G3bp2, Asmt, Sfi1, Ppat, Paics, Srsf5, Cdc34, Tmem123, Gmcl1, Rnf38, Ythdf2, Vps26c, Rnf7,
Mmaa, Ccsap, Lysmd3, Nipsnap2, Secisbp2, Kpnb1, Yme1l1, Mastl, Psmc2, Dnajc2, Brd7, Atrn, Tsn, Eif4a1, Faap100, Wtap, Cpsf1, Cc2d1b, Pkn2, Slain2, Ep400, Actr3, Mtres1, Map2k7, Etnk1,
Lilrb4b, Enc1, Nup58, Xpo6, Faf1, Cmtr1, Tob2, Cyrib, Zdhhc20, Naa40, Hspe1, Hspd1, Usp34, Zzz3, Mxd3, Trappc5, Sp4, D5Ertd579e, Nomo1, Creb1, Siral2, Cnpy3, Tbl1xr1, Zfp784, Adnp,
Crem, Ap5b1, Abhd16a, Zfp3, Wasl, Mtdh, Rbl1, Tmem214, Hlcs, Golga1, Fchsd2, Ube2j2, Ube2g1, B4galnt1, Ccdc88a, Cdkn2aip, Ubqln1, Gnb1l, Arf1, Ddost, Strn, Pip5k1c, Esyt2, Ndufab1, Nudt19,
Map1lc3b, Ccng2, Bola3, Ttc14, Scrib, Kif16b, Pim3, Mef2d, Tmem65, Rbm4b, Epc1, Ets1, Erlin2, Adpgk, Extl3, Auh, Tut7, Leng8, Get4, Ankrd46, Zfp148, Smg7, Tsga10, Mllt11, Gipc1,
Cdc42se1, Rab11fip1, Klf10, Adprs, Setx, Mycbp2, Pdp1, Pcmt1, Rbbp6, Lsm11, Oasl1, Dusp5, Me2, Map2k4, Trmt2a, Ranbp1, Med26, Fosl2, Ppp1cb, Pabpc1, Zfp523, Aebp2, Zfp710, Zfp398, Ankrd10,
Zfp213, Tigd2, Psmd3, Fmnl3, Tle1, Pds5b, Diaph1, St3gal4, Pmpca, Entr1, Cers2, Anxa9, Pbrm1, Zc3h4, Smarce1, Rer1, Morn1, Stx11, Nub1, Ndst2, Map3k2, Arl5a, Esco1, Vdac2, Uchl5,
Ro60, Wdr45b, Mex3b, Erdr1x, U2surp, Tdrd3, Mrpl15, Gar1, Ddhd2, Chd1l, Sdf4, B3galt6, Api5, Rnaset2b, Rnaset2a, Kmt2c, Cdk8, Septin7, Ncoa3, Fbxo7, Pabir1, Tex10, Psen2, Zcrb1, Pphln1,
Sart3, Iscu, Rora, Pom121, Tfeb, Cenpu, Mettl25, Ccdc59, Anapc11, Alyref, Wwp1, Pcgf5, Nsmce3, Dnai4, Mier1, Cant1, Exoc5, Cds2, Ap5m1, Rps20, Sympk, Rcbtb1, Foxa3, Notch1, Snx3,
Rnf166, Ctu2, Yif1b, Usp33, Tpt1, Phf21a, Pag1, Lsm2, Arf4, Paip2b, Mapk14, Usp53, Plcg1, Pitpnb, Icmt, Clcn4, Fam53a, Tsnax, D030056L22Rik, Katnbl1, Dynlt2a2, Dynlt2a3, Exoc2, Ermardl2, Wbp4,
Elf1, Ctdp1, Dync1li2, Bcl6, Trim65, Lats1, Dnajb1, B4galt1, Slc7a1, Klf7, Cep120, Trim37, Tmem80, Deaf1, Wdr43, Dnaja1, Abtb1, Susd6, Dop1b, Prdm15, Cyren, Ss18, Ranbp2, Fus, Lrp11,
Heca, Sh3bp5, Gpd2, Axin1, Cep43, Ankle2, Cherp, Nrf1, Hspa8, Cdc20, Zcwpw2, Rps6ka5, Rbm33, Lig4, Azi2, Prpf38b, Ncoa5, Rasgef1b, Ist1, Xpot, Thap12, Nsun6, Cdk17, Arl5b, Akt2,
Cdca7l, Usp19, Mtrr, Fastkd3, Zfp219, Pierce2, Ccpg1, Tpk1, Rasgrp2, Exosc8, Alg5, Sun1, Ocel1, Ipo5, Dpy19l4, Smc5, Ogt, Odc1, Morc3, H2-L, H2-D1, Ube3c, Wwox, Rad23b, Hmces,
Gdi1, Ccdc71l, Stag1, Atl2, Akirin1, Vkorc1l1, Tomm20, Rrn3, Cul5, Rps10, Nyap1, Nadk, Mapk6, Mef2a, Gga1, Clcc1, Pole4, Mrpl40, Hira, Akap10, Zbtb49, Lyar, Get1, Urgcp, Tm9sf2,
Psmg2, Gne, Cep76, Zfp553, Ski, Dgat1, Siah2, Stk10, Asxl2, Vamp2, Uqcrh, Tasor, Lrrc41, Nr1d2, Vcf1, Mtnap1, Pdia3, Catsper2, Mnt, Wapl, Tmed5, Ccdc18, Aspscr1, Pradc1, Cct7,
Zc3h7a, Rhot1, Cnbp, Tsen54, Phf7, Ncbp2, Echdc1, Bap1, Ncbp2as2, Nsfl1c, Vps37d, Cnot11, Slc7a6, Pkn3, Atf4, Ano10, Slco4a1, Slc38a12, Noc2l, Nat9, Klhl17, Arhgap33, Gse1, Fem1c, Ube2g2,
Phkb, Itfg1, Cdyl, Aff1, Unc13a, Rpn2, Pfkfb3, Nudt3, Mroh8, H3f3b, Gxylt1, Fam227b, Dtwd1, Tpm1, Sppl3, Sfpq, Ahctf1, Zc3h6, Snx12, Rb1cc1, Pcif1, Kdm3b, Fam8a1, Dop1a, Cfap97,
Arf6, Ppp6r1, Pofut2, Lmnb1, Tpmt, Sprtn, Sdhaf2, Kdm1b, Fkbp1a, Exoc8, Cpsf7, Cdc50a, Noct, Usp1, Srd5a3, Smim14, Midn, Fitm2, Dgcr8, Rab11fip2, Letm1, Arhgap39, Trim28, Rwdd1, Ebpl,
Zmynd19, Selenot, Rala, Ptp4a2, Otud6b, Mbtps1, Higd1a, Bambi, Atxn2l, Pgap2, Nup98, Tnfaip3, Tent4a, Tmem198, Mrps16, Chpf, Raly, Apc, Lrrc59, Itsn1, Cryzl1, Snu13, Scyl1, Rheb, Rexo2,
Nfkbia, Kctd9, Cdca2, Colgalt1, Arf3, Napepld, Lims1, Wdr4, Mafk, Bsg, Srsf11, Spryd7, Per2, Cdc42se2, Xrcc1, Mon2, Zfp703, Zc3h18, Otud1, Tbc1d13, Rce1, Gm5617, Cutc, Cox15, Tcf12,
Sptan1, Ggnbp2, Ttc9c, Tsc1, Osbpl8, Hnrnpul2, Birc2, Banp, Snx5, Rfk, Ran, Rab1a, Nt5c3, Mgme1, Rab10, Prpsap1, Prkag2, Zdhhc3, Lap3, Exosc7, Eif4b, Sowahc, Septin10, Glce, Ube2v1,
Pdlim5, Srrd, Ptdss1, Phax, Mterf3, Lsm14b, Hps4, Erf, Cox5a, Aldh7a1, Txndc9, Smndc1, Eif5b, Far1, Dhx16, Slc27a4, Slain1, Rgs19, Eed, E2f5, Ccdc85c, Mdm2, Mcl1, Zfp341, Trim24,
Scarb2, Rab12, Ppp2ca, Kdm3a, Fastk, Dnttip1, Arih2, Arhgdia, Tom1, Tdp2, Mmadhc, Ern1, Acot13, Smg1, Pgrmc2, Ermp1, Ypel3, Resf1, Tgfb1, Rubcn, Hmgxb4, Fyttd1, Epc2, Cirbp, Pdik1l,
Gtf2h3, Eif2b1, Atxn7l1, Wdr41, Srp9, Nup188, Ncln, Dolk, Zfp668, Unk, Ppp4r3a, Arih1, Nup50, Hpf1, Trrap, Tgfbr1, Tent2, Slc35a1, Senp3, Man2b2, Ipo9, Coq8a, Cog3, Atg16l2, Marchf7,
Xpo4, Ppm1g, Vav2, Tmem50a, Ptp4a1, Fbxl4, Prkag1, Ppil4, Nacc1, Cd47, Trnau1ap, Naa60, Clptm1l, Plxnb1, Nudc, Eeig2, Tmem250, Slc72a1, Nck1, Tmem260, Taf15, Sypl1, Ppp3r1, Mrpl23, Mbd2,
Keap1, Bach1, Zfp36l1, Rpl32, Pdk1, Map3k4, Klf11, Hnrnpdl, Enoph1, E4f1, Xpc, Tnrc6a, Snrpd1, Sec62, Lsm3, Gadd45gip1, Eif4a3, Ccny, Spsb3, Prr14l, Nubp2, Itgb3, Hacd2, Anapc4, Tprkb,
Rffl, Nat8f1, Ywhab, Upf1, Tex30, Ptpn3, Capzb, Tmcc1, Sorbs1, Smc3, Rabl6, Zfp637, Uspl1, Txndc15, Polr3e, Mrps7, Gga3, Brca2, Zfp655, Surf4, Stkld1, Snx19, Slc25a5, Pskh1, Prpf40a,
Pitpna, Mapk1ip1l, Arl6ip6, Abcf1, Sp3, Edf1, Dnpep, Asnsd1, Asdurf, Znfx1, Ythdf1, Tex261, Stmn1, Slc30a5, Inpp5k, Ift46, Hsp90aa1, Foxk2, Ccnl2, Arglu1, Ttc7, Rhbdf2, Plekhf2, Lnpk, Usp35,
Uba2, Twf1, Suz12, Slc35e1, Rpl22, Prps1l3, Nr4a2, Naxd, Mipol1, Kctd21, Zbtb44, Usp28, Ostf1, Nmrk1, Slc61a1, Yeats2, Ubb, Trp53inp1, Slc25a37, Peli1, Pdf, Malsu1, Cited2, Borcs5, 2410002F23Rik,
Vcpkmt, Txnl1, Smarca2, Birc6, Ube2i, Slc66a2, Rbpj, Otulin, Txnl4a, Tnrc6b, Proser1, Nhlrc3, Hnrnpl, Naa12, Dpy30, Wdr20, Srd5a1, Rsbn1, Nsun2, Megf9, Khdc4, Ubn1, Glyr1, Washc1, Uimc1,
Thap1, Psma3, Pfn4, Alkbh5, Zfand6, Usp15, Slc35b2, Rap2b, Gfod1, Vamp4, Taf4, Snapin, Rrm2, Rom1, Rab43, Pwwp3a, Fth1, Eml3, Eif3j2, Eif3j1, Ubr4, Fem1b, Znhit2, Trap1, Ssu72,
Rbms1, Rapgef1, Nsmce4a, Nrbp1, Nanos1, Mllt3, Celf1, Adprh, Zbtb8os, Wdfy1, Tln1, Tecpr2, Rcan1, Rbbp4, Ppif, Pdia4, Lnpep, Ints6, Creb3, Cinp, Nxf1, Eef2kmt, Armh3, Tpcn1, Rpia,
Por, Pkmyt1, Nfkbid, Nfatc3, Mtch1, Irf8, Drc10, Cenps, Calm2, Atxn7l3, Tubgcp3, Prkci, Prkch, Ppp4r4, Dcakd, Abca2, Tbc1d24, Slc18a1, Sdcbp, Rab3d, Psmd7, Phf20l1, Hmgxb3, H3c13, H2bc18,
Gnpat, Clk3, Atp6v1b2, Fsaf1, Tspan4, Taf9, Scyl3, Rdh14, Rad17, Polr2l, Pfn2, Ak6, Ppib, Mrpl49, Mpdu1, Morf4l2, Hectd1, Fau, Dut, Cpsf6, Cct8, Rpl17, Rmi1, Hnrnpk, Eloa,
Crlf3, Cep70, AW549877, Pts, Mysm1, Cetn3, Abca3, Abca17, Tmem201, Tmco4, Rps19, Rlf, Pogz, Ndrg3, Mcph1, Fam162a, Dnajc19, Chaf1b, Mix23, Capn15, Xpo5, Taf10, Serinc3, Ptpa, Poli,
Polh, Mms22l, Hsp90ab1, Fhip2a, Crat, Camkk1, Rcn2, Med14, Elk4, Tmx1, Tcte3, Sac3d1, Rnf168, Herpud2, Ermardl1, Tmem87b, Sin3a, Rbx1, Rbm6, Rabgap1l, Nbeal1, Haus1, Gopc, Fbxo21, Dstyk,
Cisd1, Atp5f1a, Vps13b, Ubald2, Pank2, Mars2, Hnrnpul1, H2ac10, G3bp1, Fam193a, Dock9, Bnip3l, Atp1b3, Zgpat, Tmem39a, Tgfbr2, Rpl18a, Rab2a, Ptpru, Kctd18, G2e3, Eepd1, Crbn, Arfrp1, Tbc1d16
